Disease: Secondary malignant neoplasm of soft tissues
Species: Homo sapiens
Database: DisGeNET, all sources
UMLS: C0684686
Class: Neoplastic Process

Score below 0.1, mostly text-mined (22):
- IL6 (interleukin 6)
- STS (steroid sulfatase)
- BRAF (B-Raf proto-oncogene, serine/threonine kinase)
- CYP19A1 (cytochrome P450 family 19 subfamily A member 1)
- DES (desmin)
- EGFR (epidermal growth factor receptor)
- ERBB3 (erb-b2 receptor tyrosine kinase 3)
- FGFR1 (fibroblast growth factor receptor 1)
- GFAP (glial fibrillary acidic protein)
- HP (haptoglobin)
- IL2 (interleukin 2)
- KRT13 (keratin 13)
- TBX2 (T-box transcription factor 2)
- TG (thyroglobulin)
- TNF (tumor necrosis factor)
- TP53 (tumor protein p53)
- TNFSF11 (TNF superfamily member 11)
- MMRN1 (multimerin 1)
- HEY1 (hes related family bHLH transcription factor with YRPW motif 1)
- SLC39A6 (solute carrier family 39 member 6)
- SPAG8 (sperm associated antigen 8)
- RNU1-1 (RNA, U1 small nuclear 1)
